Gene list: central nervous system
Species: Homo sapiens
Database: Harmonizome dataset TISSUES Text-mining Tissue Protein Expression Evidence Scores
Description: The central nervous system is that part of the nervous system that consists of the brain and spinal cord. The central nervous system (CNS) is one of the two major divisions of the nervous system. The other is the peripheral nervous system (PNS) which is outside the brain and spinal cord. (BRENDA Tissue and Enzyme Source Ontology, BTO_0000227)
Set type: tissue
Association: protein-tissue associations from automated text-mining of biomedical literature
Measurement: association by text-mining

Genes (1648):
POMC BDNF FOS GNRH1 TH CRH PRL TRH ACHE NPS TAC1 NPY CHAT NGF SST GFAP MBP HTR1A INS PDYN PVALB DRD2 GHRH MAPT PRNP
CALB1 SOD2 LEP CNR1 GAD2 GRIN2B OPRM1 APOE SYP AVP CCK BCHE CASP3 CALM1 CALM2 CALM3 GRIA1 APP CREB1 SLC6A4 IGF1 NTS HCRT MAP2 GDNF
NES IL1B CHRNA4 RBFOX3 MAOB GAL GRM5 MAOA ALB DNAH8 AQP4 TNF DCX ENO2 GRIN2A CALCA PENK SLC1A2 CALB2 GHRL TPH1 GRM1 S100B NR3C1 PSEN1
AKT1 GABBR1 ADCY2 NTF3 VIP SMUG1 FGF2 NPPA MOG CAT GAD1 COMT JUN GLUL DBH ESR1 GPX1 SYN1 GPX4 CDK5 GPX5 ADCYAP1 RELN CA4 HTT
BACE1 AIF1 IL6 CORT SHH SLC1A3 MGAM TRPV1 DECR1 DDC AGRP BAX CRHR1 PNOC NGFR GRM2 SLC18A2 MAG TACR1 TP53 MARCHF7 OLIG2 CD4 LEPR HTR3A
DNTT PTGS2 SLC17A7 HSPA4 CNTF ABAT GAP43 SLC17A6 MMP9 AANAT MECP2 CAMK2G PLAT ACE GRIA2 MAP4 ABCB1 ADORA1 KNG1 CARTPT GCG MC4R RTN4 PLP1 GH1
FGF1 TAP1 MME NOTCH1 GRP GLB1 MTOR PNMT PSENEN SLC6A1 TF CNP NPPB TSPO GRIA4 TSHB FAAH HTR2C PAX6 NCAM1 NTF4 GALC FOSB NEFH MEN1
NRG1 PER2 GNRHR REN NR3C2 HK1 STAT3 NDUFB11 SRC DRD3 SLC6A2 TTR RICTOR NF1 GPHN OXT EIF4G2 TGFB1 CCKBR CCL2 FTL GRIK1 GSR EGFR ESR2
MAP1B SCN8A OTX2 PYY BCS1L NPPC FTH1 HMOX1 EDA GSK3B GHSR FN1 VIM FMR1 ALPP GLS2 MNX1 NPR1 ALPL IFNB1 ALPG UCN NOS3 GUCY2C PLA2G1B
SDF4 TARDBP CA1 OPRL1 TUBA1A AR GSTA4 GSTA2 ASCL1 RTN4R PTEN MAPK8 SLC18A3 GSTA1 PORCN GSTA3 GDF5 NF2 CSN1S1 CCKAR EIF2AK3 PAFAH1B1 OXTR LRRK2 ATXN3
GJA1 DAD1 ACTG1 EGR1 ADA GLS PPP1R1B DRD4 TPH2 HRH3 P2RX7 DLG4 ACTB ICAM1 IDH1 TJP1 FGF8 PCNA PROP1 ASMT HOMER1 OCLN MMP2 FYN PTGDS
GRM4 NEFM PARP1 LHB NRGN SEMA3A FABP3 GYPE CP NGB SYT1 CLDN5 SLC32A1 NTN1 KCNA1 DNM2 ADORA2A FUS CD68 PTPRZ1 RNASEH2A TNC HNMT INSR GRIN2C
GJD2 MEA1 DAG1 SLC2A1 GAPDH PNPLA6 NCAN PTPA CRP TSC2 GRN CLOCK MAPK3 BCL2L1 DISC1 VEGFA HDC IDE EDN1 PREP GNA11 GNA15 KISS1R PSEN2 NEUROD1
NT5E COL6A1 DPYSL2 LAP3 ARC GRIN2D SCN3A GHRHR PPY TLR4 ITGAM CRHR2 PPARG LHX3 NOTCH3 L1CAM DES GRM7 IL1A KCNJ10 SLC6A3 CXCL10 NOTCH4 CTSB GOT2
SNCA PHF1 PPP1R12A HDAC9 FGFR1 HCN1 LDLR RAC1 EPHB3 EN1 RAC3 CDH2 NPFF SCG2 HRH1 CPE HIF1A MARCKS C9orf72 MAPK14 YWHAQ SOX2 HESX1 PTK7 CHGA
F2 KCNA2 SRR TNR CAST ISL1 TFRC AGT GAST CTSD OMG NRCAM NSF TRIM37 DMD H3-3B H3-3A FST ALDH5A1 MTR PTN ACP3 RAB3A PITX3 GCH1
CNTN2 PRLH ODC1 CST3 GRIA3 CRYAB SSTR2 MC3R ASIC1 CRY1 OPN4 POU1F1 KCNC1 RPIA CARD17P NRTN DBI FKTN TRPC3 PGR OLIG1 ADM CACNA1A CA13 NOS2
FOXG1 EPHA4 EN2 CBS H3-7 CAMK2A SMN2 DAO CGA F3 CDC42 GOT1 B3GAT1 PRKN LGALS4 CASP9 P2RX3 DRD1 DBN1 PER1 PTH ABCG2 NOS1 FABP7 ERBB4
KISS1 TECTA CX3CR1 SCN1A FOXP2 CA2 MCHR1 SOX10 CXCL12 IGKV1-17 ASPA CNOT2 NOL3 AIFM1 ERBB2 CCR5 PICK1 IL2 NKX2-2 SULT2A1 PTCH1 PTPN11 IAPP TBR1 GALR2
GBX2 SIRT1 SLC1A6 EMX2 DIO2 CASP8 RHO PROM1 SLC17A8 BCAN IL10 EMX1 INA JAK2 ITGA2 P2RX4 PTPRD NKX2-1 GNAS LGI1 DLL1 PLG PDE4A PANK2 HEXA
PTTG1 SOCS3 LAMA2 HCRTR1 PAX2 HRAS GJB6 IDH2 SHBG RGS4 TACR3 SLC1A1 ADRA2A CD44 KARS1 ARSA ITPR1 NEUROG2 BCL2 VLDLR SNCB VGF HCN2 SIX3 UBE3A
KCNMA1 GRIN1 NEFL CCR2 CCL3 GHR GALR1 MMD KCNQ2 ANK1 STX1A AGER SSTR1 GNRH2 PYGM CD79A WNT1 PPP1R9B PTPN12 P2RX2 TRPA1 TNFRSF1A FSHB MGLL TAT
THY1 HSPA8 BMP4 NMU ATXN1 MGMT PAM TRPC7 IGFBP3 DTNBP1 IL1RN TRHR KCNA4 APBB1 CCND1 PDE10A SMN1 CREM PYGL OPRK1 NFE2L2 HOXB1 PYGB SCG5 ASPM
GLI1 IGF2 SUCLG2 DYRK1A MGP SSTR5 RB1 AMPH CAMK4 SPG11 ST8SIA2 NOG CSTB MPO IRF6 DNMT3B G6PD MCPH1 RET NMB CAMK2B NPC1 AFP OTX1 SNAP23
EDNRA FGFR2 PLA2G6 BECN1 EDN3 HES5 SERPINA6 ASRGL1 THRB AIP CRY2 CDKN2A NR5A1 CLU ZIC2 PKM SOD1 VCAM1 ATF3 SCN10A PAH TRPC6 NLGN1 SCN2A DLG1
CASK PRLR HLA-B LHX4 GCDH CCL5 MDH1 HSP90AA1 LINGO1 CS TNFRSF1B NLE1 SHANK3 EFNA5 ADAM10 HMGB1 NFASC PANX1 CTSS TSC1 PON1 SNAP25 GNAQ VAMP2 FASLG
AADAT TXNRD2 GBA1 LRP8 SMARCB1 IFNA1 DLG3 SV2A MDH2 PCDH11X FSHR ELANE ATP7A PC UTS2 PTGS1 NFKBIA SLC16A2 CNTNAP1 TIMP1 IKBKG TLR2 ADCY8 BSN SOX3
PITX1 TIMELESS SYN3 CD34 GRM8 RLN3 UBB TDO2 OGDH UCN3 ADNP STAT1 GRM3 HSD11B2 DPYSL5 ABCC8 GALP CHGB TYR FLNA HTR2A LMX1B BCL2L11 PFKM SERPINE2
REST LMX1A STXBP1 ERVW-1 NR4A2 CA3 SAG ACO2 VAPA EZR ANK3 STMN2 NEUROG1 PROS1 ATXN7 THOP1 SORL1 B2M VCP BEAN1 ATP11A F8 MTHFR ENO1 IDO1
NRP1 APOD AVPR1B UBC MFGE8 POU4F1 GLP1R KCNK9 RYR1 RPS27A CAV1 KMO FLT1 NTRK2 GLI3 PDE5A POMGNT1 SLC8A1 KCNN3 NPTX2 CDK4 MT3 P2RY2 UCN2 UCP2
MYO5A ANXA5 CX3CL1 APLP1 SLC16A7 EPHB2 CYP2D6 DLX1 PARK7 PKLR SNAP91 SOX1 CNTN5 SIM1 SYN2 COX5A GRIN3A TMTC1 EPO EPOR SRPX2 GUSB GRIK4 ELAVL3 GAMT
ROBO2 GJB1 RBM10 CTBS IMPA1 CBLN1 RPS6KB1 CXCL1 PPT1 NRXN1 NTSR1 FEV PTPN3 PRKAR1A GRID2 IGF1R CYP2D7 CACNA1B MDK VWF EFNB3 NPY5R ATM XPNPEP1 PCDH11Y
TYRO3 KCNJ11 PROK2 CLN3 SP6 PDGFRA ADCY1 EHMT1 RHEB ROBO1 VIPR1 NMUR2 ADAMTS2 ICAM5 CYP46A1 QKI CSH2 POMT1 PPARA KLF10 ITPR3 FOLH1 SLC6A8 SSTR3 LHX2
IARS1 KCNJ12 CA14 TXN ZHX2 ADK PTGES ATP13A2 SLC7A11 MRPS7 PLEK CKB CSPG5 EFNA2 ADRA2C ATXN2 SLC1A5 ENPEP SNCAIP ADRA1D CSF2 CREBBP EIF2S1 HSD3B1 GRIP1
APLP2 PNMA2 AKR1B1 GAL3ST1 CHRM2 VCAN PLAU ADRB2 LGALS1 CYP2B6 SLC8A2 JAG2 FURIN AP2M1 SPG7 NPR3 MTDH HMGCR SLC17A5 HBA2 HMOX2 LSAMP PDGFB NR0B1 DCTN1
GDA WNT3A NUMB PPIG SNCG GSN NUCB2 KCNQ3 GPER1 SIRT2 HRH2 RXFP3 HPCA ABCA1 MBTPS1 PINK1 CLIP1 GAN ZIC1 KRIT1 POU3F4 LYZ RASGRF1 ROBO3 SSTR4
MLX CNTNAP2 PTS HTR1B DLD SYT4 HSPA1A UCP1 CXCR3 MIF DPYSL3 ELP1 CTSC AQP1 GALR3 CDKN1B RCVRN TG NPAS4 TLR3 CCM2 MET GABRA1 SMPD1 MMP3
GLUD2 STAR CXCR4 MRAP DDIT3 SACS SGSH TAC3 TGFB2 DNMT1 NPSR1 PITX2 PGF GLUD1 SNED1 POLG ATP7B SEPTIN5 DNM1L CKMT1B P2RX1 SLC11A2 FBXO17 ACD CRMP1
SATB2 DSCAM MECOM CSH1 APLNR NAGLU ATF4 HAND2 SAR1A PLA2G4A PRIMA1 CAMP TRPM8 THRA ANPEP TPM1 ADAR NLGN3 AGTR1 CDKL5 ITM2B GSX2 INHA MYLK DNM1
ARF3 NCSTN PDXK CYP19A1 EGR3 SLC30A3 AVPR1A EPHA5 EFNB1 SARS1 SORT1 NAIP CTSA SRY NEO1 CHRM1 DCC PER3 HOXA2 GUK1 QDPR HTR5A SOCS2 ALAD SERPINE1
NLGN2 CRHBP KCNJ9 IL1R1 GCK MB KCNA6 APEH SMPD2 SURF1 CNTN6 XIAP KCNC4 PSAP DIO3 SPTAN1 PEBP1 CA12 TRPV4 NPAS2 MYD88 KCNJ3 SCN4A EPHB1 ITGA4
ANOS1 APAF1 FGD1 TRPC5 RAB1B RDX RORA CHRNA7 CHRFAM7A ARRB2 KCNJ2 HBA1 MAPK1 RAP2B NDN KLK6 GABRA2 PCSK2 SEMA3F RGS7 DLX5 THRSP MSN TES AP1M2
SCGN BACE2 MCM8 SPAST ADGRG1 NFKBIZ AHR ADCY5 FAT1 TPP1 CPLX2 SPP1 FKBP5 HDAC2 HSPA5 FUT4 PTH2 CFH EIF2B5 AVPR2 CNTFR FGFR3 IGFBP1 ZNF804A ARG2
ATP2B2 ALOX5 YWHAE NPW ADCY3 LIMK1 TRNAU1AP LHX6 MRI1 CRX VAMP1 FKRP CPA6 GPR162 TRPC1 HLA-C CDKN1A ABCC1 GJB2 EPHA7 GJC2 SERPINC1 TNFSF10 MAP1A POU3F2
F7 POMT2 IL4 SHANK1 MMUT ABCD1 SMO SEBOX LOX PHGDH NRN1 SLC12A6 CAMKK2 CXCL8 NPBWR1 MAP6 LPP ARRB1 CPB1 DBX1 CSAD DHCR24 TNNT2 HOMER2 CDC5L
OPA1 CHRNA5 PCSK1 CALR HPRT1 PDE1A PPIF ENTPD5 HDAC1 TAAR1 TACR2 NCOA1 NPY2R HTR1F CD40 TWNK SQSTM1 MMP12 IGFBP2 GPR17 SPTB BMP7 CRLF1 FXN TIMP2
NMS NR2E1 FEZF2 MAPK9 AHSG MC2R SLC5A7 EFNB2 NDEL1 SYNJ1 DARS2 CDH4 TPPP TRHDE ADCY7 RIMS1 PIK3C2A GABRG2 OGT TKT TAMALIN FKBP1A MAP3K11 VSX2 AKR1A1
CASR ACKR5 THTPA FSCN1 NEUROD2 DICER1 CR1 TRPC4 PGRMC1 KIAA0319 IRS1 ADAM17 SYT2 EDNRB CLN6 MC5R RGS2 CACNA1C ARTN IDUA ALK PSPN NRP2 CDK5RAP2 NFIX
HTN3 CHRD SPTA1 ERBB3 NPC2 CAPN2 SP8 KCNJ8 MYCN PGK1 CPLX1 TXNDC9 ST8SIA4 HSD11B1 TXNL4B GCLC HAP1 PICALM VSNL1 CABIN1 SERPINB1 DHX9 SELENOS EPHA3 NOCT
CDH8 LBR PLCB1 PDE4B RACK1 SDC2 GABRA5 DSE P2RY6 CCL4 PLCG1 PTF1A HCN4 AHI1 PSD RYR3 GABRB3 NPAT JMJD6 SLC25A27 LARGE1 HOXA1 CTNND2 LHX5 MLC1
SCARB1 CYP2E1 SEMA6C TNFRSF19 APH1A ARX TOMM40 PEA15 PMP22 AMT LGALS3 LATS1 CD200 TFAM DNAJB1 KIAA1549 UBE2K GLI2 ADCY9 ASIC2 UNC13A PTPRC NPEPPS GRPR LARS1
PPP4C CFD EPB41 HNF4A MC1R CELSR3 DPP4 TNS1 CXCL9 CTSL MYRF DARS1 LRPAP1 CLN5 AP2B1 HEXB KCNK18 QPCT IRF1 HPR HSF1 KCNA5 KCNJ4 PROKR2 DTNA
PAX3 ADRB1 PANK1 H4C3 H4C2 H4C1 H4C6 H4C5 H4C4 H4C12 H4C11 H4C9 H4C8 OGG1 H4C15 H4C14 LAMB2 CHMP2B H4C13 H4C16 EMG1 AGAP3 CD59 GRIK2 CDK2
ADCY6 PFN2 F2R BIRC5 ANGPT1 BBS2 CSF1R BMP2 OPHN1 B4GALT5 C19orf12 DAOA FTO ADCY4 DBT FA2H NPTXR SERPINA4 ARNT2 PDCD10 STX8 EEF2 CSN3 KYAT1 KCNC2
HOXB2 KCNAB1 HCRTR2 KCNK2 METTL13 ARHGDIA MDM2 B4GALNT1 CAV2 ACAN TFAP2A ANXA1 HSPD1 HGFAC WDR20 SCARB2 JAG1 ACE2 DRD5 FOXP3 IL18 DLST PDE4D FGF17 CD36
LDB1 HTR1D SDC3 AGAP2 CLDN11 WDFY2 SGCE ATOH1 LRP5 SH3GL2 CHRNB2 CAMK1 KCNAB2 CCR1 HP CDH1 GRB2 HNRNPA2B1 THAP1 SELE PPP2CA ID2 KCNK4 CKAP2 APOA1
XBP1 LMNB1 ARHGEF12 AGA YWHAH ARHGEF9 SP1 DNAJC5 ADGRB1 GRK2 CXCR2 SPTBN2 SLC6A7 CXCL13 IFT122 PLCB4 TBX1 MOBP NEUROD6 ABCA2 CASP6 FLOT1 FOXP1 DPP6 FOXO1
ATP1A2 F9 GNRHR2 ABCC3 CCR3 MGAT4C HLA-DOB PSMC6 CKMT1A NMT1 KAT5 NNAT LTA RLBP1 ADRA1B TREM2 FGF3 PVR CNST KCNJ5 RPS6 STX1B FTCD ENPP2 TYROBP
PPP3CA PMCH ADCY10 POU4F2 NME2 XRCC6 PLXNA4 CNTN4 VDAC1 LPA PCLAF PIDD1 PRF1 RBPJ NTRK3 ANXA2 OXR1 CACNA1H DCDC2 RORB WWC1 BOC KRAS CDH19 POU3F3
CDH7 EGR2 CKM RAB3GAP1 ARSH NMUR1 RAC2 F5 SELP SMAD2 JUND PLA2G2A PTER PPP1CA SLC1A7 SERPINB6 PGPEP1 TICAM2 WFS1 TSKU MCF2 ATG7 LTF HSPA9 LIFR
PDGFRB NCS1 EFS CST7 FZD1 UBA52 SLC22A3 EIF2B2 ADRA2B HPX MPIG6B SLCO1C1 RNPEP HPGDS SLC29A1 FRY GABARAP PRKAR2B CCL13 IL2RA DNAAF4 MYEF2 NHLRC1 KL RPH3A
CKMT2 IRS2 NKX6-2 GRIN3B ATF6 CCND2 NECTIN1 IDS BCL11B APPL1 GABRB2 ANK2 RTN3 IL17A SOX11 TERT MIB1 CADM1 SHANK2 YWHAG KYNU CHKA CDK5R1 ANKK1 TARP
THBS1 PTMS NTRK1 S1PR1 VHL MMP1 PFN1 PPIA LHX1 CDKN1C REL TRPV2 LRP2 IMPACT KCNJ16 CYP26A1 PPP1CC RARS1 LDHA NFIC MARK2 GSTM1 GSTM2 CACNA1G SLC2A2
SCN1B RPS19 CALCRL NAA50 EPM2A MTNR1A PCSK1N ATRX SPR SULT1A1 SOX9 SRF PHOX2A MEF2C SERPINA7 RBFOX1 KCNK10 EIF2B1 SHC3 NT5C1A COX8A PISD CANX PPP3CC UNC5C
PTGER4 FGF14 RPS6KA5 SULT1A4 LHX9 CHRNA3 SRGAP3 NFIA ELAVL2 COPS2 ADRA1A HBEGF ALLC CASP2 KDR AOC3 RGS7BP SCX CTTN LRCH4 GGT1 SCRT1 AKR7A2 NAPA SGK1
BAIAP2 TNFSF13B KLK1 GLTP UBE2S TTL SYNPR C3 UGT8 GPR55 NADK CD86 SLC30A1 SLC22A8 EPS15 PAF1 HTRA2 HNRNPC WDR62 HSF4 PRDX5 PLXNA1 BSG
